signal recognition particle, endoplasmic reticulum targeting
Caenorhabditis elegans, Gene Ontology annotations

A ribonucleoprotein particle of 325 kDa composed of a 7S (300 nucleotide) RNA molecule and a complex of six different polypeptides. This binds both to the N-terminal signal peptide for proteins destined for the endoplasmic reticulum as they emerge from the large ribosomal subunit and also to the ribosome. This binding arrests further translation thereby preventing the proteins from being released into the cytosol. The SRP-ribosome complex then diffuses to the endoplasmic reticulum where it is bound to the signal recognition particle receptor, which allows resumption of protein synthesis and facilitates the passage of the growing polypeptide chain through the translocon. Through a process involving GTP hydrolysis, the SRP-SRP receptor complex dissociates and SRP returns to the cytosol. Of the six polypeptides of SRP the 54 kDa subunit (SRP54) is the central player. It contains an N-terminal GTPase domain and a C-terminal domain that binds directly to the signal peptide and the SRP RNA. Examples of this component are found in Mus musculus, Saccharomyces cerevisiae and Arabidopsis thaliana.

Identifier: GO:0005786
Synonyms: signal sequence receptor complex; SRP
Parent terms: is a signal recognition particle
Aspect: cellular component
Evidence codes: IBA biological aspect of ancestor; IEA electronic annotation; NAS non-traceable author statement

Genes annotated directly (7):
- F37F2.2 (putative signal recognition particle 19 kDa protein): part of, NAS PMID:40377270; IBA
- ZK512.4 (Signal recognition particle 9 kDa protein): part of, NAS PMID:40377270; IBA
- srpa-72 (Signal recognition particle subunit SRP72): part of, NAS PMID:40377270; IBA
- F21D5.7 (Signal recognition particle 54 kDa protein): part of, NAS PMID:40377270; IBA; IEA
- srpa-68 (Signal recognition particle subunit SRP68): part of, NAS PMID:40377270; IEA; IBA
- F25G6.8 (Signal recognition particle 14 kDa protein): part of, NAS PMID:40377270; IEA; IBA
- F25G6.9 (Signal recognition particle 14 kDa protein): part of, IBA

Genes annotated directly: part of, IEA (5):
- F44A2.13 (ncRNA)
- srpr-3 (ncRNA)
- srpr-2.2 (ncRNA)
- srpr-1.1 (ncRNA)
- srpr-1.2 (ncRNA)
